# LRRK1 (leucine rich repeat kinase 1)

Organism: Homo sapiens
Source: KEA3, mentha library
Content: binding partners from mentha

Interacting proteins (83):
ABL1, ACTN4, ASAP1, BAG1, BAG2, BAG3, BAG5, BCR, BLOC1S5, CBLB, CCL21, CCT2, CD2BP2, CDC37, CDC42EP3, CHGB, CIMIP4, CKAP2, CLVS1, CUL3, CWC15, DAPK1, DBN1, DNAJA1, DOK3,
ECHS1, EGFR, EPHA8, FGFR2, FKBP5, FLT4, FOXP1, GAB2, GAK, GNAZ, GPBP1L1, GRB2, HNRNPK, HSP90AB1, HSPA8, INPP5D, INPPL1, ITCH, KIAA1217, LMAN1L, LRRK1, LRRK2, LYZ, MAP4K1, MATK,
NAP1L1, NEDD4, NEK1, NUDT16L1, ODF2, PAK4, PAK6, PDCD4, POLR2M, PPM1B, PTPN11, RET, RIMS1, RPLP1, RSU1, S100A8, SCEL, SHC1, SNX21, SNX9, SOS1, SOS2, SPTAN1, SPTBN1, STUB1,
TCF25, TIRAP, TRMT112, TUBB, TUBB4B, VAPA, VGF, VGLL4
